Organism: Gallus gallus
Source: Gene Ontology annotations
Aspect: cellular component
Evidence codes: EXP inferred from experiment; IBA biological aspect of ancestor; IDA direct assay; IEA electronic annotation; ISS sequence or structural similarity

Genes annotated directly (13):
- ADAM23 (ADAM metallopeptidase domain 23): is active in, IBA; IEA
- CACNA1B (calcium voltage-gated channel subunit alpha1 B): is active in, EXP (part of calyx of Held) PMID:7993621; IDA (part of calyx of Held) PMID:7993621
- CADM3 (cell adhesion molecule 3): is active in, IBA; IEA
- CDH2 (cadherin 2): is active in, IDA (part of midbrain) PMID:8909549
- CHRNA6 (cholinergic receptor nicotinic alpha 6 subunit): is active in, ISS
- DRD2 (dopamine receptor D2): is active in, IBA; IEA
- GRIK4 (glutamate ionotropic receptor kainate type subunit 4): is active in, IBA | located in, IEA
- GRIN2B (glutamate ionotropic receptor NMDA type subunit 2B): located in, ISS
- KCNC1 (potassium voltage-gated channel subfamily C member 1): is active in, IBA | located in, IEA
- KCNC4 (potassium voltage-gated channel, Shaw-related subfamily, member 4): is active in, IBA | located in, IEA
- KCTD8 (potassium channel tetramerization domain containing 8): is active in, IEA | located in, IEA
- SCRIB (scribble planar cell polarity protein): colocalizes with, IEA
- TENM2 (teneurin transmembrane protein 2): located in, IEA; ISS

Genes annotated directly: is active in, IEA (23):
- GLRA3 (glycine receptor alpha 3)
- RGS7BP (regulator of G-protein signaling 7 binding protein)
- EPHA4 (EPH receptor A4)
- ERBB4 (erb-b2 receptor tyrosine kinase 4)
- NAPEPLD (N-acyl phosphatidylethanolamine phospholipase D)
- EPHB2 (EPH receptor B2)
- FLRT2 (fibronectin leucine rich transmembrane protein 2)
- RAC1 (ras-related C3 botulinum toxin substrate 1 (rho family, small GTP binding protein Rac1))
- ERBB2 (erb-b2 receptor tyrosine kinase 2)
- PTPRS (protein tyrosine phosphatase, receptor type S)
- SLC1A2 (solute carrier family 1 member 2)
- CTNNB1 (catenin beta 1)
- KCNJ3 (Potassium inwardly rectifying channel subfamily J member 3)
- CHRNA4 (cholinergic receptor nicotinic alpha 4 subunit)
- RGS7 (regulator of G protein signaling 7)
- GNB5 (G protein subunit beta 5)
- PCDH17 (protocadherin 17)
- GABRR1 (gamma-aminobutyric acid type A receptor rho1 subunit)
- CNTN6 (contactin 6)
- RGS9 (regulator of G-protein signaling 9)
- ANO1 (anoctamin 1)
- CNTN1 (contactin 1)
- CADM1 (cell adhesion molecule 1)

Genes annotated directly: is active in, IBA (14):
A0A8V0Y343, CHRNA7, EFNB1, GRIK1, GRIK3, KCNC2, LOC415414, RAB3GAP2, RIMS1, RIMS2, RIMS3, RIMS4, SLC6A2, UNC13A

Genes annotated directly: located in, IEA (20):
ADCY8, CADPS2, FMR1, GAD2, GRM3, GRM7, KCTD12B, KCTD16, LOC107051159, LRFN3, MPP4, OTOF, PCDH8, PI4K2A, PICK1, SLC4A8, SLC5A7, SNAP25, SYAP1, SYT7

Further genes annotated to more specific terms (19):
- NRXN3 (neurexin 3)
- STX11 (syntaxin 11)
- PICALM (phosphatidylinositol binding clathrin assembly protein)
- CACNA1D (calcium voltage-gated channel subunit alpha1 D)
- CACNA2D1 (calcium voltage-gated channel auxiliary subunit alpha2delta 1)
- CACNA2D3 (calcium voltage-gated channel auxiliary subunit alpha2delta 3)
- NTM (neurotrimin)
- NRXN1 (neurexin 1)
- STX19 (syntaxin 19)
- CPLX3 (complexin 3)
- DNAJC6 (DnaJ heat shock protein family (Hsp40) member C6)
- C1QA (complement C1q A chain)
- SNAP91 (synaptosome associated protein 91)
- NECTIN1 (nectin cell adhesion molecule 1)
- PICALML (phosphatidylinositol binding clathrin assembly protein like)
- FZD3 (frizzled class receptor 3)
- HCN1 (hyperpolarization activated cyclic nucleotide gated potassium channel 1)
- CLTC (clathrin heavy chain)
- ITGA3 (integrin subunit alpha 3)

GO term: presynaptic membrane
A specialized area of membrane of the axon terminal that faces the plasma membrane of the neuron or muscle fiber with which the axon terminal establishes a synaptic junction; many synaptic junctions exhibit structural presynaptic characteristics, such as conical, electron-dense internal protrusions, that distinguish it from the remainder of the axon plasma membrane.
Identifier: GO:0042734
Synonyms: pre-synaptic membrane; presynaptic plasma membrane
Parent terms: is a synaptic membrane; part of presynapse
Child terms with annotated genes: presynaptic active zone membrane (17); presynaptic endocytic zone membrane (5); extrinsic component of presynaptic membrane (5)
